TAS2R31 (Homo sapiens): relations recorded in curated interaction databases

TAS2R31 interacts with CAV2 (BioGRID) [PMID 33961781]; MAP1A (BioGRID) [PMID 33961781]; MTMR4 (BioGRID) [PMID 33961781]; PACSIN2 (BioGRID) [PMID 33961781]; RNF123 (BioGRID) [PMID 29676528]; TPP2 (BioGRID) [PMID 33961781].